microRNA set: Oral Neoplasms
Species: Homo sapiens
Database: miEAA, HMDD precursor

microRNAs (23):
hsa-mir-375, hsa-mir-494, hsa-mir-21, hsa-mir-29a, hsa-mir-139, hsa-mir-650, hsa-mir-320a, hsa-mir-223, hsa-mir-122, hsa-mir-34a, hsa-mir-29c, hsa-mir-34b, hsa-mir-31, hsa-mir-423, hsa-mir-518c, hsa-mir-184, hsa-mir-221, hsa-mir-125a, hsa-mir-4505, hsa-mir-196b, hsa-mir-135b, hsa-mir-203a, hsa-mir-499a
